XXXR(WBbt:0004579)
Caenorhabditis elegans, WormEnrichr library Anatomic Associations WormBase 2018

Set type: genes associated with an anatomical structure

Genes (12):
daf-2 daf-5 daf-9 eak-3 eak-4 eak-6 eak-7 hsd-1 ncr-1 ncr-2 sdf-9 tat-3
